Compound: PD085335
Species: Homo sapiens
Database: Probes & Drugs

Targets (5):
- EGFR (epidermal growth factor receptor): biochemical pActivity 7.0; cellular pActivity 6.82
- FGFR1 (fibroblast growth factor receptor 1): biochemical pActivity 5.75
- FLT1 (fms related receptor tyrosine kinase 1): biochemical pActivity 6.16
- FLT4 (fms related receptor tyrosine kinase 4): cellular pActivity 7.1
- KDR (kinase insert domain receptor): biochemical pActivity 8.3
